Therapeutic Target Database, patented-recorded target

Drugs by highest clinical status
Phase 1: Quinazoline derivative 9 (inhibitor)
Investigative: NG-25 (inhibitor)

Function: Acts as a MAPK kinase kinase kinase (MAP4K) and is an upstream activator of the stress-activated protein kinase/c-Jun N-terminal kinase (SAP/JNK) signaling pathway and to a lesser extent of the p38 MAPKs signaling pathway. Required for the efficient activation of JNKs by TRAF6-dependent stimuli, including pathogen-associated molecular patterns (PAMPs) such as polyinosine-polycytidine (poly(IC)), lipopolysaccharides (LPS), lipid A, peptidoglycan (PGN), or bacterial flagellin. To a lesser degree, IL-1 and engagement of CD40 also stimulate MAP4K2-mediated JNKs activation. The requirement for MAP4K2/GCK is most pronounced for LPS signaling, and extends to LPS stimulation of c-Jun phosphorylation and induction of IL-8. Enhances MAP3K1 oligomerization, which may relieve N-terminal mediated MAP3K1 autoinhibition and lead to activation following autophosphorylation. Mediates also the SAP/JNK signaling pathway and the p38 MAPKs signaling pathway through activation of the MAP3Ks MAP3K10/MLK2 and MAP3K11/MLK3. May play a role in the regulation of vesicle targeting or fusion. regulation of vesicle targeting or fusion. Serine/threonine-protein kinase which acts as an essential component of the MAP kinase signal transduction pathway.
EC number: EC 2.7.11.1
Class: Kinase
Synonyms: Rab8-interacting protein; RAB8IP; Mitogen-activated protein kinase kinase kinase kinase 2; MEKKK 2; MAPK/ERK kinase kinase kinase 2; Germinal center kinase; GCK; GC kinase; B lymphocyte serine/threonine-protein kinase
Gene: MAP4K2
Target: MEK kinase kinase 2 (MAP4K2)
